Organism: Homo sapiens
Source: DSigDB
Evidence: PubChem bioassay activity

Targets (3):
- CBX1 (chromobox 1): Potency 0.0299 uM
- EHMT2 (euchromatic histone lysine methyltransferase 2): Potency 5.0119 uM
- GLS (glutaminase): Potency 11.2202 uM

Compound: ethopropazine
